# SPG21

Organism: Homo sapiens
Source: Harmonizome dataset Pathway Commons Protein-Protein Interactions
Set type: interacting protein
Association: protein-protein associations from low-throughput or high-throughput protein-protein interaction data
Measurement: association by data aggregation

spastic paraplegia 21 (autosomal recessive, Mast syndrome). The protein encoded by this gene binds to the hydrophobic C-terminal amino acids of CD4 which are involved in repression of T cell activation. The interaction with CD4 is mediated by the noncatalytic alpha/beta hydrolase fold domain of this protein. It is thus proposed that this gene product modulates the stimulatory activity of CD4. Mutations in this gene are associated with autosomal recessive spastic paraplegia 21 (SPG21), also known as mast syndrome. Alternative splicing results in multiple transcript variants. [provided by RefSeq, Aug 2014] (NCBI Entrez Gene Database, 51324)

Genes (18):
AGTRAP, AKIRIN2, CD4, CTPS2, CUTC, DHX40, DTX2, GGA2, GSK3A, HMGCS1, MTMR9, PRPS1, RABAC1, RTN4, TRAF2, UBC, YLPM1, ZNF263

Link: http://www.ncbi.nlm.nih.gov/gene/51324
